Gene list: MP_IMPAIRED_HEMATOPOIESIS
Species: Mus musculus
Database: MSigDB 2026.2.Mm, Mammalian Phenotype Ontology
Description: atypical process of blood cell formation with the result of fewer of these cells being formed
Exact source: MP:0001606

Members (57):
- Casp8 (caspase 8)
- Slc48a1 (solute carrier family 48 (heme transporter), member 1)
- Fli1 (Fli1 proto-oncogene, ETS transcription factor)
- Itgax (integrin alpha X)
- Tap1 (transporter 1, ATP-binding cassette, sub-family B (MDR/TAP))
- Ccr1 (C-C motif chemokine receptor 1)
- Itgam (integrin alpha M)
- Xbp1 (X-box binding protein 1)
- Mmp9 (matrix metallopeptidase 9)
- Jak2 (Janus kinase 2)
- Cbfb (core binding factor beta)
- Klf1 (Kruppel-like transcription factor 1 (erythroid))
- Slc19a1 (solute carrier family 19 (folate transporter), member 1)
- Hhex (hematopoietically expressed homeobox)
- Phc1 (polyhomeotic 1)
- Pik3cd (phosphatidylinositol-4,5-bisphosphate 3-kinase catalytic subunit delta)
- Gata1 (GATA binding protein 1)
- Bloc1s2 (biogenesis of lysosomal organelles complex-1, subunit 2)
- Rel (Rel proto-oncogene, NFKB subunit)
- Rac2 (Rac family small GTPase 2)
- Ctc1 (CTS telomere maintenance complex component 1)
- Xpa (xeroderma pigmentosum, complementation group A)
- Asxl1 (ASXL transcriptional regulator 1)
- Themis (thymocyte selection associated)
- Dck (deoxycytidine kinase)
- Tnrc6a (trinucleotide repeat containing 6a)
- Zap70 (zeta-chain (TCR) associated protein kinase)
- Dock2 (dedicator of cyto-kinesis 2)
- Gata2 (GATA binding protein 2)
- Parp2 (poly (ADP-ribose) polymerase family, member 2)
- Pbx1 (pre B cell leukemia homeobox 1)
- Pdcd10 (programmed cell death 10)
- Fnip1 (folliculin interacting protein 1)
- Adar (adenosine deaminase, RNA-specific)
- Jak3 (Janus kinase 3)
- Klf2 (Kruppel-like transcription factor 2 (lung))
- Ifngr1 (interferon gamma receptor 1)
- Hlx (H2.0-like homeobox)
- Crebbp (CREB binding protein)
- Phf19 (PHD finger protein 19)
- Rplp1 (ribosomal protein lateral stalk subunit P1)
- Lyn (Lyn proto-oncogene, Src family tyrosine kinase)
- Epor (erythropoietin receptor)
- Nprl2 (NPR2 like, GATOR1 complex subunit)
- Zfpm1 (zinc finger protein, multitype 1)
- Gjc1 (gap junction protein, gamma 1)
- Crlf1 (cytokine receptor-like factor 1)
- Brca2 (breast cancer 2, early onset)
- Son (Son DNA binding protein)
- Brd1 (bromodomain containing 1)
- Arnt (aryl hydrocarbon receptor nuclear translocator)
- Rad50 (RAD50 double strand break repair protein)
- Atf4 (activating transcription factor 4)
- Runx1 (runt related transcription factor 1)
- Kdr (kinase insert domain protein receptor)
- Meis1 (Meis homeobox 1)
- Ifng (interferon gamma)
